# WIN 51,708

Organism: Homo sapiens
Source: DGIdb

Targets (4):
- CHRM4 (cholinergic receptor muscarinic 4): modulator; GuideToPharmacology
- CHRM3 (cholinergic receptor muscarinic 3): modulator; GuideToPharmacology
- CHRM2 (cholinergic receptor muscarinic 2): modulator; GuideToPharmacology
- CHRM1 (cholinergic receptor muscarinic 1): modulator; GuideToPharmacology
